# abnormal pulmonary alveolar duct morphology

Organism: Mus musculus
Source: Mouse Genome Informatics, Mammalian Phenotype annotations of single-gene genotypes

any structural anomaly of the respiratory conducting tubes distal to the respiratory bronchiole that lead to the alveolar sacs and the alveoli

Genes whose perturbation gives this phenotype (6):
- Cux1 (cut-like homeobox 1): Cux1<tm1Mbu>/Cux1<tm1Mbu> PMID:11544187
- Cyp1a2 (cytochrome P450, family 1, subfamily a, polypeptide 2): Cyp1a2<tm1Gonz>/Cyp1a2<tm1Gonz> PMID:7761462
- Hhip (Hedgehog-interacting protein): Hhip<tm1Amc>/Hhip<tm1Amc> PMID:12569124
- Prdx6 (peroxiredoxin 6): Prdx6<tm1Pgn>/Prdx6<tm1Pgn> PMID:12732627
- Rarb (retinoic acid receptor, beta): Rarb<tm1Vgi>/Rarb<tm1Vgi> PMID:15635054
- Tlr4 (toll-like receptor 4): Tlr4<tm1Aki>/Tlr4<tm1Aki> PMID:17053835; Tlr4<lps-del>/Tlr4<lps-del> PMID:17053835

Further genes annotated to more specific terms (8):
- Dspp (dentin sialophosphoprotein)
- Mmp14 (matrix metallopeptidase 14 (membrane-inserted))
- Kl (klotho)
- Fut8 (fucosyltransferase 8)
- Rab38 (RAB38, member RAS oncogene family)
- Fbn1 (fibrillin 1)
- Atp7a (ATPase, copper transporting, alpha polypeptide)
- Serpina1

Identifier: MP:0002271
Synonyms: abnormal alveolar ducts morphology; abnormal respiratory alveolar duct morphology
Parent terms: is a abnormal pulmonary acinus morphology
Child terms with annotated genes: dilated pulmonary alveolar duct (8); abnormal branching involved in alveolar duct morphogenesis (1)
